Organism: Mus musculus
Source: Enrichr library MGI Mammalian Phenotype Level 4 2024
Set type: genes associated with a phenotype
Resource: http://www.informatics.jax.org/

Genes (55):
- Nkx2-2 (NK2 homeobox 2)
- Pcsk2 (proprotein convertase subtilisin/kexin type 2)
- Pdx1 (pancreatic and duodenal homeobox 1)
- Hmga1 (high mobility group AT-hook 1)
- Prlr (prolactin receptor)
- Mafa (MAF bZIP transcription factor A)
- Pbx1 (pre B cell leukemia homeobox 1)
- Csf2 (colony stimulating factor 2 (granulocyte-macrophage))
- Myrip (myosin VIIA and Rab interacting protein)
- Sgms1 (sphingomyelin synthase 1)
- Gck (glucokinase)
- Afmid (arylformamidase)
- Eif2ak3 (eukaryotic translation initiation factor 2 alpha kinase 3)
- Clock (clock circadian regulator)
- Tlr3 (toll-like receptor 3)
- Invs (inversin)
- Gcgr (glucagon receptor)
- Brd2 (bromodomain containing 2)
- Onecut1 (one cut domain, family member 1)
- Mir375 (microRNA 375)
- Cyb5r4 (cytochrome b5 reductase 4)
- Mnx1 (motor neuron and pancreas homeobox 1)
- Cdk4 (cyclin dependent kinase 4)
- Glis3 (GLIS family zinc finger 3)
- INS
- Ehd4 (EH-domain containing 4)
- Bglap (bone gamma carboxyglutamate protein)
- Tgfbi (transforming growth factor, beta induced)
- Unc13a (unc-13 homolog A)
- Thra (thyroid hormone receptor alpha)
- Il3 (interleukin 3)
- Rps6 (ribosomal protein S6)
- Pitpna (phosphatidylinositol transfer protein, alpha)
- Atf3 (activating transcription factor 3)
- Scg5 (secretogranin V)
- Lep (leptin)
- Aldh1b1 (aldehyde dehydrogenase 1 family, member B1)
- Pax4 (paired box 4)
- Isl1 (ISL1 transcription factor, LIM/homeodomain)
- Slc2a2 (solute carrier family 2 (facilitated glucose transporter), member 2)
- Hhip (Hedgehog-interacting protein)
- a (nonagouti)
- Cacna1d (calcium channel, voltage-dependent, L type, alpha 1D subunit)
- Pcsk1 (proprotein convertase subtilisin/kexin type 1)
- Nnat (neuronatin)
- Pparg (peroxisome proliferator activated receptor gamma)
- Aqp7 (aquaporin 7)
- Hipk3 (homeodomain interacting protein kinase 3)
- Hnf1a (HNF1 homeobox A)
- Fstl3 (follistatin-like 3)
- E2f1 (E2F transcription factor 1)
- Elovl6 (ELOVL fatty acid elongase 6)
- Hprt1 (hypoxanthine phosphoribosyltransferase 1)
- Mbd2 (methyl-CpG binding domain protein 2)
- Lepr (leptin receptor)

Gene set: Abnormal Pancreatic Islet Morphology MP:0005215
